Organism: Homo sapiens
Source: miEAA, GO Annotations indirect mature

microRNAs (9):
hsa-miR-331-3p, hsa-miR-5692a, hsa-miR-4662a-5p, hsa-miR-95-5p, hsa-miR-324-5p, hsa-miR-25-3p, hsa-miR-3121-3p, hsa-miR-204-5p, hsa-miR-4480

microRNA set: pyridoxal phosphatase activity (GO:0033883)
